# GO0016887 atpase activity

Organism: Mus musculus
Source: miEAA, miRWalk GO mature

microRNAs (28):
mmu-let-7b-5p, mmu-mir-100, mmu-miR-124-3p, mmu-miR-136-5p, mmu-miR-149-5p, mmu-miR-15a-5p, mmu-miR-17-5p, mmu-miR-181a-5p, mmu-miR-190a-5p, mmu-miR-19b-3p, mmu-miR-1a-3p, mmu-miR-223-3p, mmu-miR-24-3p, mmu-miR-26a-5p, mmu-miR-297a-5p, mmu-miR-301b-3p, mmu-miR-30a-5p, mmu-miR-30e-5p, mmu-miR-324-3p, mmu-miR-33-5p, mmu-miR-340-5p, mmu-miR-34b-5p, mmu-miR-425-5p, mmu-miR-541-5p, mmu-miR-665-3p,
mmu-miR-758-3p, mmu-miR-7b-5p, mmu-miR-9-5p
